Organism: Homo sapiens
Source: miEAA, GO Annotations indirect mature

microRNAs (195):
hsa-let-7b-5p, hsa-let-7f-5p, hsa-miR-1-3p, hsa-miR-103a-2-5p, hsa-miR-103a-3p, hsa-miR-106a-5p, hsa-miR-106b-5p, hsa-miR-10a-5p, hsa-miR-1184, hsa-miR-122-5p, hsa-miR-1224-3p, hsa-miR-1229-3p, hsa-miR-1233-3p, hsa-miR-1234-3p, hsa-miR-124-3p, hsa-miR-125a-3p, hsa-miR-1266-3p, hsa-miR-127-5p, hsa-miR-128-3p, hsa-miR-129-5p, hsa-miR-1303, hsa-miR-1306-5p, hsa-miR-130b-3p, hsa-miR-132-3p, hsa-miR-1321,
hsa-miR-140-5p, hsa-miR-141-3p, hsa-miR-143-5p, hsa-miR-148a-3p, hsa-miR-148b-3p, hsa-miR-150-5p, hsa-miR-15a-5p, hsa-miR-15b-5p, hsa-miR-16-5p, hsa-miR-17-5p, hsa-miR-181a-5p, hsa-miR-181b-5p, hsa-miR-181c-5p, hsa-miR-181d-5p, hsa-miR-186-3p, hsa-miR-1909-5p, hsa-miR-192-5p, hsa-miR-195-5p, hsa-miR-1976, hsa-miR-200a-3p, hsa-miR-203b-5p, hsa-miR-20a-5p, hsa-miR-20b-5p, hsa-miR-21-5p, hsa-miR-218-5p,
hsa-miR-223-3p, hsa-miR-23a-3p, hsa-miR-24-3p, hsa-miR-26b-5p, hsa-miR-29c-3p, hsa-miR-30a-5p, hsa-miR-30b-5p, hsa-miR-30c-5p, hsa-miR-30d-5p, hsa-miR-30e-5p, hsa-miR-3143, hsa-miR-3149, hsa-miR-3162-5p, hsa-miR-3163, hsa-miR-3180-5p, hsa-miR-320a-3p, hsa-miR-320b, hsa-miR-320c, hsa-miR-320d, hsa-miR-335-5p, hsa-miR-3609, hsa-miR-3617-5p, hsa-miR-3620-3p, hsa-miR-3646, hsa-miR-3663-5p,
hsa-miR-3674, hsa-miR-3688-5p, hsa-miR-371a-5p, hsa-miR-371b-5p, hsa-miR-372-5p, hsa-miR-373-3p, hsa-miR-373-5p, hsa-miR-375-3p, hsa-miR-378a-5p, hsa-miR-3934-5p, hsa-miR-3940-3p, hsa-miR-421, hsa-miR-4262, hsa-miR-4423-5p, hsa-miR-4427, hsa-miR-4428, hsa-miR-4429, hsa-miR-4433a-3p, hsa-miR-4433b-3p, hsa-miR-4438, hsa-miR-4460, hsa-miR-4464, hsa-miR-4474-3p, hsa-miR-4524a-3p, hsa-miR-4524b-3p,
hsa-miR-4533, hsa-miR-4642, hsa-miR-4660, hsa-miR-4680-3p, hsa-miR-4680-5p, hsa-miR-4681, hsa-miR-4691-3p, hsa-miR-4698, hsa-miR-4700-3p, hsa-miR-4701-5p, hsa-miR-4704-5p, hsa-miR-4705, hsa-miR-4727-3p, hsa-miR-4731-5p, hsa-miR-4732-5p, hsa-miR-4739, hsa-miR-4747-5p, hsa-miR-4748, hsa-miR-4756-5p, hsa-miR-4763-5p, hsa-miR-4768-3p, hsa-miR-4778-3p, hsa-miR-4781-3p, hsa-miR-4786-3p, hsa-miR-4796-3p,
hsa-miR-483-5p, hsa-miR-500b-3p, hsa-miR-504-3p, hsa-miR-5089-5p, hsa-miR-512-5p, hsa-miR-5187-3p, hsa-miR-5189-3p, hsa-miR-5196-3p, hsa-miR-5196-5p, hsa-miR-519a-3p, hsa-miR-519b-3p, hsa-miR-519c-3p, hsa-miR-519d-3p, hsa-miR-520a-5p, hsa-miR-525-5p, hsa-miR-526b-3p, hsa-miR-543, hsa-miR-548ah-5p, hsa-miR-548c-3p, hsa-miR-5589-5p, hsa-miR-6072, hsa-miR-6131, hsa-miR-615-3p, hsa-miR-616-5p, hsa-miR-619-5p,
hsa-miR-640, hsa-miR-641, hsa-miR-6501-5p, hsa-miR-6504-3p, hsa-miR-6506-5p, hsa-miR-652-3p, hsa-miR-6718-5p, hsa-miR-6736-3p, hsa-miR-6760-5p, hsa-miR-6778-3p, hsa-miR-6780a-3p, hsa-miR-6784-3p, hsa-miR-6790-3p, hsa-miR-6804-3p, hsa-miR-6821-3p, hsa-miR-6832-5p, hsa-miR-6843-3p, hsa-miR-6847-3p, hsa-miR-6848-3p, hsa-miR-6861-3p, hsa-miR-6862-3p, hsa-miR-6865-3p, hsa-miR-6875-3p, hsa-miR-6878-5p, hsa-miR-6881-3p,
hsa-miR-6890-3p, hsa-miR-6891-3p, hsa-miR-7-5p, hsa-miR-7107-5p, hsa-miR-7108-5p, hsa-miR-7111-3p, hsa-miR-7151-3p, hsa-miR-7156-3p, hsa-miR-744-3p, hsa-miR-744-5p, hsa-miR-764, hsa-miR-7843-3p, hsa-miR-8063, hsa-miR-877-3p, hsa-miR-877-5p, hsa-miR-888-3p, hsa-miR-891a-3p, hsa-miR-92a-3p, hsa-miR-93-5p, hsa-miR-98-5p

microRNA set: photoreceptor connecting cilium (GO:0032391)
